acetate transport
Canis lupus familiaris, Gene Ontology annotations

The directed movement of acetate into, out of or within a cell, or between cells, by means of some agent such as a transporter or pore.

Identifier: GO:0006846
Parent terms: is a monocarboxylic acid transport
Aspect: biological process
Evidence codes: IEA electronic annotation

Genes annotated directly (1):
- SLC5A8 (solute carrier family 5 member 8): involved in, IEA
